polyamine oxidase activity
Gallus gallus, Gene Ontology annotations

Catalysis of the oxidative degradation or interconversion of polyamines.

Identifier: GO:0046592
Parent terms: is a oxidoreductase activity, acting on the CH-NH group of donors, oxygen as acceptor
Child terms with annotated genes: spermine oxidase activity (1); N(1)-acetylpolyamine oxidase activity (2)
Aspect: molecular function
Evidence codes: IBA biological aspect of ancestor; IEA electronic annotation

Genes annotated directly (2):
- PAOX (polyamine oxidase): enables, IBA; IEA
- SMOX (spermine oxidase): enables, IBA; IEA
